Bartter disease type 5
Homo sapiens, Alliance of Genome Resources disease annotations

A Bartter disease that has material basis in mutation in the MAGED2 gene on chromosome Xp11.

Identifier: DOID:0110147
Synonyms: BARTS5; Bartter syndrome, type 5, antenatal, transient; MAGED2-RELATED CONDITION; transient antenatal Bartter syndrome-5
Parent terms: is a Bartter disease
Evidence codes: IAGP association of genotype and phenotype

Associated genes (1):
- MAGED2 (MAGE family member D2): implicated, IAGP
